ventricular septal defect
Rattus norvegicus, Rat Genome Database disease ontology annotations

A heart septal defect characterized by an opening in the interventricular septum, causing a shunt between ventricles.

Identifier: DOID:1657
Synonyms: congenital ventricular septal defect; interventricular septal defect; intraventricular septal defect; intraventricular septal defects; ventricular heart septal defects; ventricular septal abnormality
Parent terms: is a heart septal defect
Child terms with annotated genes: atrioventricular septal defect (29); Floating-Harbor syndrome (2); double outlet right ventricle (32); tetralogy of Fallot (71); Ventricular Septal Defect 3 (1); Ventricular Septal Defect 1 (5); Ventricular Septal Defect 2 (1); Common Ventricle (1)
Evidence codes: ISO sequence orthology

Genes annotated directly (152):
- Slc35a2 (solute carrier family 35 member A2): ISO from ClinVar PMID:25741868
- Lrp2: ISO from ClinVar PMID:25741868
- Notch2: ISO from ClinVar PMID:19445024
- Neb (nebulin): ISO from ClinVar PMID:25741868
- Fto: ISO from ClinVar PMID:28492532
- Mycn: ISO from ClinVar PMID:25741868
- Son (SON DNA and RNA binding protein): ISO from ClinVar PMID:25741868
- Syn1: ISO from ClinVar PMID:15071120
- Ehmt1: ISO from ClinVar PMID:28492532
- Eef1a2: ISO from ClinVar PMID:25741868
- Cntn6: ISO from ClinVar PMID:21681106
- Slit2 (slit guidance ligand 2): ISO PMID:25691540
- Col11a1 (collagen type XI alpha 1 chain): ISO from ClinVar PMID:16199547
- Irx4: ISO from ClinVar PMID:25741868
- Aldh7a1: ISO from ClinVar PMID:25741868
- Ep300: ISO from ClinVar PMID:25741868
- Rmnd1: ISO from ClinVar PMID:28492532
- Nkx2-6: susceptibility, ISO PMID:25380965
- Zfp532 (zinc finger protein 532): ISO from ClinVar PMID:25741868
- Mefv: ISO from ClinVar PMID:10090880
- Epo: ISO from CTD PMID:19337937
- Chd7 (chromodomain helicase DNA binding protein 7): ISO from ClinVar PMID:16763960
- Fgfr2 (fibroblast growth factor receptor 2): ISO from ClinVar PMID:10067911; ISO PMID:16687131
- Tcf20: ISO from ClinVar PMID:25741868
- Pqbp1: ISO from ClinVar PMID:25741868
- Flt4: ISO from ClinVar PMID:19002718
- Usp9x: ISO from ClinVar PMID:25741868
- Crebbp: ISO from ClinVar PMID:25741868
- Actb: ISO from ClinVar PMID:25741868
- Zbtb10: ISO from ClinVar PMID:25741868
- Ankrd11: ISO from ClinVar PMID:28449295
- Yes1: ISO from CTD PMID:24478334
- Pik3ca: ISO from ClinVar PMID:39434542
- Asah1: ISO from ClinVar PMID:24355074
- Myh6: ISO from ClinVar PMID:25741868
- Mmachc: ISO from ClinVar PMID:19370762
- Kdm1a: ISO from ClinVar PMID:25741868
- Lins1: ISO from ClinVar PMID:25741868
- Smarcb1: ISO from ClinVar PMID:23906836
- Hdac8: ISO from ClinVar PMID:25741868
- Rit1: ISO from ClinVar PMID:25049390
- Eftud2: ISO from ClinVar PMID:25741868
- Myh7: ISO from ClinVar PMID:25741868
- Sox11: ISO from ClinVar PMID:25741868
- Kat6a: ISO from ClinVar PMID:17374998
- Obsl1: ISO from ClinVar PMID:25741868
- Med12: ISO from ClinVar PMID:25741868
- Gata4: ISO from CTD; ISO from ClinVar PMID:15863664
- Slc2a10: ISO from ClinVar PMID:17935213
- Fas: ISO from ClinVar PMID:28492532
- Cited2: ISO from CTD
- Myo15a: ISO from ClinVar PMID:17546645
- Tbx1: ISO PMID:22801995
- Puf60: ISO from ClinVar PMID:18059478
- Stat1: ISO from ClinVar PMID:25741868
- Sfxn4: ISO from ClinVar PMID:25741868
- Irf8: ISO from ClinVar PMID:32641753
- Fbn2: ISO from ClinVar PMID:30311386
- Kmt2d: ISO from ClinVar PMID:16199547
- Isl1: ISO PMID:23572340 | susceptibility, ISO PMID:24634231
- Robo1 (roundabout guidance receptor 1): ISO PMID:25691540
- Satb2: ISO from ClinVar PMID:23788249
- Jag1: ISO from ClinVar PMID:25741868
- Kmt2a: ISO from ClinVar PMID:25741868
- Pcsk5: ISO from CTD PMID:18519639
- Cldn5: ISO from ClinVar PMID:25741868
- Zfx: ISO from ClinVar PMID:25741868
- Tmem94: ISO from ClinVar PMID:25741868
- Kynu: ISO from ClinVar PMID:25741868
- Nfatc1: susceptibility, ISO PMID:21499900; ISO PMID:23286482
- Raf1: ISO from ClinVar PMID:17603482
- Pms2: ISO from ClinVar PMID:21376568
- Aldh18a1: ISO from ClinVar PMID:25741868
- Gata5: ISO PMID:22536403; ISO PMID:22961344
- Ube2i: ISO from ClinVar PMID:25741868
- Col1a1: ISO from ClinVar PMID:28492532
- Pdha1: ISO from ClinVar PMID:25741868
- Spen (spen family transcriptional repressor): ISO from ClinVar PMID:25741868
- Alx4: ISO from ClinVar PMID:19692347
- Flvcr1: ISO from ClinVar PMID:25741868
- Meis2: ISO from ClinVar PMID:25741868
- Tbx20: ISO PMID:30084275
- Flna: ISO from ClinVar PMID:28492532
- Zc4h2: ISO from ClinVar PMID:25741868
- Chd8: ISO from ClinVar PMID:25741868
- Zfpm2: ISO PMID:25196150
- Scn4a: ISO from ClinVar PMID:15596759
- Hecw2: ISO from ClinVar PMID:25741868
- Smarca4: ISO from ClinVar PMID:25741868
- Acvr1 (activin A receptor type 1): ISO PMID:22536403
- Cacna1f: ISO from ClinVar PMID:10900517
- Cep120: ISO from ClinVar PMID:25251415
- Nkx2-5: ISO from CTD; ISO PMID:21165553
- Sall4: ISO PMID:19619907; ISO from CTD PMID:30067223
- Robo2: ISO PMID:25691540
- Foxf1: ISO from ClinVar PMID:25741868
- Gata6: ISO PMID:22407241; ISO PMID:23020118; ISO from ClinVar PMID:24385578
- Igf2: treatment, ISO PMID:21238444
- Stat3: ISO from ClinVar PMID:25741868
- Lama2: ISO from ClinVar PMID:25741868
- Wbp11: ISO from ClinVar PMID:25741868
- Afg3l2: ISO from ClinVar PMID:25741868
- Tbx5: ISO from ClinVar PMID:16183809
- Ptpn11: ISO from ClinVar PMID:11704759
- Sos1: ISO from ClinVar PMID:17143285
- Cul9: ISO from ClinVar PMID:25741868
- Slc25a1: ISO from ClinVar PMID:23393310
- Cc2d2a: ISO from ClinVar PMID:16199547
- Evc: ISO from ClinVar PMID:17576681; ISO PMID:29257216
- Mmp9: severity, ISO PMID:21238444
- Smad3: ISO from ClinVar PMID:25741868
- Kdm3b: ISO from ClinVar PMID:25741868
- Arid1a: ISO from ClinVar PMID:25741868
- Gba1: ISO from ClinVar PMID:10079102
- Tll1: ISO from ClinVar PMID:25741868
- Man2b1: ISO from ClinVar PMID:16199547
- Tek: ISO from ClinVar PMID:25741868
- Notch1: ISO from ClinVar PMID:25741868
- Idua: ISO from ClinVar PMID:25741868
- Phip: ISO from ClinVar PMID:25741868
- Flnc: ISO from ClinVar PMID:17576681
- Wapl: ISO from ClinVar PMID:25741868
- Lztr1: ISO from ClinVar PMID:25741868
- Tcf21: susceptibility, ISO PMID:28346832
- Adnp: ISO from ClinVar PMID:24531329
- Dock7: ISO from ClinVar PMID:25741868
- Mecom: ISO from ClinVar PMID:25741868
- Tgfb3: ISO from ClinVar PMID:25741868
- Huwe1 (HECT, UBA and WWE domain containing E3 ubiquitin protein ligase 1): ISO from ClinVar PMID:25741868
- Ets1: ISO from ClinVar PMID:25741868
- Ugp2: ISO from ClinVar PMID:25741868
- Atrx: ISO from ClinVar PMID:21267006
- Ddx3x: ISO from ClinVar PMID:25741868
- Tmem208: ISO from ClinVar PMID:25741868
- Kat6b: ISO from ClinVar PMID:25741868
- Tuba1a: ISO from ClinVar PMID:25741868
- Camk2a: ISO from ClinVar PMID:28135719
- Cr2: ISO from ClinVar PMID:22035880
- Mn1: ISO from ClinVar PMID:25741868
- Kras: ISO from ClinVar PMID:16474405
- Zmiz1: ISO from ClinVar PMID:25741868
- Hcfc1: ISO from ClinVar PMID:25741868
- Cwc27: ISO from ClinVar PMID:25741868
- Steep1: ISO from ClinVar PMID:25741868
- Clcn1: ISO from ClinVar PMID:10430417
- Col1a2: ISO from ClinVar PMID:28492532
- Nsd2: ISO from ClinVar PMID:23823660
- Actl6a: ISO from ClinVar PMID:25741868
- Fras1: ISO from ClinVar PMID:24700879
- Tgfbi: ISO from ClinVar PMID:11923233
- Rps6ka3: ISO from ClinVar PMID:25741868
- Rere: ISO from ClinVar PMID:25741868

Genes annotated directly: ISO from ClinVar (24):
Aar2 Atp1a3 Dock3 Erf Exoc3l2 Fat4 Foxp4 Igdcc4 Kdm5a Kdm5b Kmt5b Mgat2 Myt1l Naa15 Pafah1b1 Prkce Rab3gap2 Smarce1 Snrnp200 Sptbn4 Taf1 Tgds Trio Zeb2

Further genes annotated to more specific terms (80):
- Actn2 (actinin alpha 2)
- Add1 (adducin 1)
- Amotl1 (angiomotin-like 1)
- Ap4m1 (adaptor related protein complex 4 subunit mu 1)
- Apob (apolipoprotein B)
- Bmp10 (bone morphogenetic protein 10)
- Bmp2 (bone morphogenetic protein 2)
- Bmp4 (bone morphogenetic protein 4)
- Bmp5 (bone morphogenetic protein 5)
- Bmp7 (bone morphogenetic protein 7)
- Ccn1 (cellular communication network factor 1)
- Celsr1 (cadherin, EGF LAG seven-pass G-type receptor 1)
- Cfap46 (cilia and flagella associated protein 46)
- Cfc1 (cryptic, EGF-CFC family member 1)
- Creld1 (CRELD disulfide isomerase 1)
- Ctnnb1 (catenin beta 1)
- Cul7 (cullin 7)
- Dll4 (delta like canonical Notch ligand 4)
- Dnaaf1 (dynein, axonemal, assembly factor 1)
- Dnaaf11 (dynein axonemal assembly factor 11)
- Dnah11 (dynein, axonemal, heavy chain 11)
- Dnah5 (dynein, axonemal, heavy chain 5)
- Dnah6 (dynein, axonemal, heavy chain 6)
- Dock1 (dedicator of cyto-kinesis 1)
- Ece1 (endothelin converting enzyme 1)
- Eln (elastin)
- Ephb4 (EPH receptor B4)
- Fgf8 (fibroblast growth factor 8)
- Foxc1 (forkhead box C1)
- Foxc2 (forkhead box C2)
- Foxh1 (forkhead box H1)
- Gdf1 (growth differentiation factor 1)
- Gja1 (gap junction protein, alpha 1)
- Gja5 (gap junction protein, alpha 5)
- Glyr1 (glyoxylate reductase 1 homolog)
- Gria4 (glutamate ionotropic receptor AMPA type subunit 4)
- Hand2 (heart and neural crest derivatives expressed 2)
- Hdac2 (histone deacetylase 2)
- Hey2 (hes-related family bHLH transcription factor with YRPW motif 2)
- Hira (histone cell cycle regulator)
- Ift172 (intraflagellar transport 172)
- Invs (inversin)
- Itsn1 (intersectin 1)
- Kat7 (lysine acetyltransferase 7)
- Kdr (kinase insert domain receptor)
- Kif1a (kinesin family member 1A)
- Kmo (kynurenine 3-monooxygenase)
- Map3k7 (mitogen activated protein kinase kinase kinase 7)
- Med13l (mediator complex subunit 13L)
- Mks1 (MKS transition zone complex subunit 1)
- mt-Co1 (cytochrome c oxidase I, mitochondrial)
- mt-Co2 (cytochrome c oxidase II, mitochondrial)
- mt-Co3 (cytochrome c oxidase III, mitochondrial)
- Mthfd1 (methylenetetrahydrofolate dehydrogenase, cyclohydrolase and formyltetrahydrofolate synthetase 1)
- Mthfr (methylenetetrahydrofolate reductase)
- Mybpc3 (myosin binding protein C3)
- Ncdn (neurochondrin)
- Nipbl (NIPBL, cohesin loading factor)
- Nr1d2 (nuclear receptor subfamily 1, group D, member 2)
- Nrp1 (neuropilin 1)
- Ntf3 (neurotrophin 3)
- Ovol2 (ovo-like zinc finger 2)
- Phc1 (polyhomeotic homolog 1)
- Pign (phosphatidylinositol glycan anchor biosynthesis, class N)
- Pkd1l1 (polycystin 1 like 1, transient receptor potential channel interacting)
- Sall1 (spalt-like transcription factor 1)
- Scn2a (sodium voltage-gated channel alpha subunit 2)
- Setd5 (SET domain containing 5)
- Shh (sonic hedgehog signaling molecule)
- Slc39a14 (solute carrier family 39 member 14)
- Smad2 (SMAD family member 2)
- Smarcal1 (SNF2 related chromatin remodeling annealing helicase 1)
- Sox5 (SRY-box transcription factor 5)
- Srcap (Snf2-related CREBBP activator protein)
- Supt16h (SPT16 homolog, facilitates chromatin remodeling subunit)
- Tbl1xr1 (TBL1X/Y related 1)
- Tbx2 (T-box transcription factor 2)
- Tpm1 (tropomyosin 1)
- Tspear (thrombospondin-type laminin G domain and EAR repeats)
- Zmym2 (zinc finger MYM-type containing 2)
